AFDN
Homo sapiens, miEAA, miRTarBase mature

microRNAs (5):
- hsa-miR-124-3p
- hsa-miR-15b-5p
- hsa-miR-335-5p
- hsa-miR-346
- hsa-miR-92a-3p
